Organism: Bos taurus
Source: Gene Ontology annotations
Aspect: biological process
Evidence codes: IEA electronic annotation

Genes annotated directly (1):
- CASP3 (caspase 3): involved in, IEA

GO term: intrinsic apoptotic signaling pathway in response to osmotic stress
The series of molecular signals in which an intracellular signal is conveyed to trigger the apoptotic death of a cell. The pathway is induced in response to changes in intracellular ion homeostasis, and ends when the execution phase of apoptosis is triggered.
Identifier: GO:0008627
Parent terms: is a cellular response to osmotic stress; is a intrinsic apoptotic signaling pathway
